Set: MBOAT7
Species: Homo sapiens
Database: Harmonizome dataset Pathway Commons Protein-Protein Interactions
Description: membrane bound O-acyltransferase domain containing 7. This gene encodes a member of the membrane-bound O-acyltransferases family of integral membrane proteins that have acyltransferase activity. The encoded protein is a lysophosphatidylinositol acyltransferase that has specificity for arachidonoyl-CoA as an acyl donor. This protein is involved in the reacylation of phospholipids as part of the phospholipid remodeling pathway known as the Land cycle. Alternative splicing results in multiple transcript variants. [provided by RefSeq, Mar 2009] (NCBI Entrez Gene Database, 79143)
Link: http://www.ncbi.nlm.nih.gov/gene/79143
Set type: interacting protein
Association: protein-protein associations from low-throughput or high-throughput protein-protein interaction data
Measurement: association by data aggregation

Genes (42):
- ABCC1 (ATP binding cassette subfamily C member 1 (ABCC1 blood group))
- ACSL3 (acyl-CoA synthetase long chain family member 3)
- ANKHD1 (ankyrin repeat and KH domain containing 1)
- CCDC47 (coiled-coil domain containing 47)
- CDIPT (CDP-diacylglycerol--inositol 3-phosphatidyltransferase)
- CLPTM1 (CLPTM1 regulator of GABA type A receptor forward trafficking)
- CLPTM1L (CLPTM1 like)
- CNNM3 (cyclin and CBS domain divalent metal cation transport mediator 3)
- DDOST (dolichyl-diphosphooligosaccharide--protein glycosyltransferase non-catalytic subunit)
- FARSA (phenylalanyl-tRNA synthetase subunit alpha)
- FASTKD5 (FASTK mitochondrial RNA regulator 5)
- GLMN (glomulin)
- GOLT1B (golgi transport 1B)
- HM13 (histocompatibility minor 13)
- IRAK1 (interleukin 1 receptor associated kinase 1)
- LPGAT1 (lysophosphatidylglycerol acyltransferase 1)
- LTN1 (listerin E3 ubiquitin protein ligase 1)
- MAPK6 (mitogen-activated protein kinase 6)
- NPC1 (NPC intracellular cholesterol transporter 1)
- NRF1 (nuclear respiratory factor 1)
- PIGN (phosphatidylinositol glycan anchor biosynthesis class N)
- PITPNB (phosphatidylinositol transfer protein beta)
- SCAMP3 (secretory carrier membrane protein 3)
- SEC61A1 (SEC61 translocon subunit alpha 1)
- SEL1L (SEL1L adaptor subunit of SYVN1 ubiquitin ligase)
- SGPL1 (sphingosine-1-phosphate lyase 1)
- SLC39A14 (solute carrier family 39 member 14)
- SPNS1 (SPNS lysolipid transporter 1, lysophospholipid)
- SPTSSA (serine palmitoyltransferase small subunit A)
- STING1 (stimulator of interferon response cGAMP interactor 1)
- STT3A (STT3 oligosaccharyltransferase complex catalytic subunit A)
- STT3B (STT3 oligosaccharyltransferase complex catalytic subunit B)
- SURF4 (surfeit 4)
- TBK1 (TANK binding kinase 1)
- TM9SF2 (transmembrane 9 superfamily member 2)
- TM9SF3 (transmembrane 9 superfamily member 3)
- TMCO1 (transmembrane and coiled-coil domains 1)
- TMEM259 (transmembrane protein 259)
- UBC (ubiquitin C)
- UNC93B1 (unc-93B1 regulator of TLR signaling)
- YIPF3 (Yip1 domain family member 3)
- YIPF5 (Yip1 domain family member 5)
